Organism: Xenopus tropicalis
Source: Alliance of Genome Resources disease annotations
Evidence codes: IEA electronic annotation

Associated genes (1):
- dok7 (docking protein 7): implicated via orthology, IEA based on DOK7 (Hsa), Dok7 (Mmu)

Disease: congenital myasthenic syndrome 10
A congenital myasthenic syndrome characterized by autosomal recessive inheritance of a postsynaptic defect affecting endplate maintenance of the NMJ and development of limb-girdle weakness in the first decade of life that has material basis in homozygous or compound heterozygous mutation in the DOK7 gene on chromosome 4p16.
Identifier: DOID:0110668
Synonyms: CMS10; CMS Ib; congenital muscular dystrophy merosin-positive; congenital myasthenic syndrome type Ib; LGM
Parent terms: is a congenital muscular dystrophy; is a autosomal recessive disease; is a congenital myasthenic syndrome
